Mood swings
Homo sapiens, DisGeNET, all sources

UMLS: C0085633
Class: Mental or Behavioral Dysfunction

Score 0.3 or more (2):
DDC MAP6

Score 0.1 to 0.3 (130):
- SOD1 (superoxide dismutase 1)
- ANG (angiogenin)
- ANXA11 (annexin A11)
- ARSA (arylsulfatase A)
- ATP1A3 (ATPase Na+/K+ transporting subunit alpha 3)
- BCS1L (BCS1 ubiquinol-cytochrome c reductase complex chaperone)
- CFAP410 (cilia and flagella associated protein 410)
- CASR (calcium sensing receptor)
- CCNF (cyclin F)
- COX10 (cytochrome c oxidase assembly factor heme A:farnesyltransferase COX10)
- COX15 (cytochrome c oxidase assembly factor COX15)
- DAO (D-amino acid oxidase)
- DCTN1 (dynactin subunit 1)
- SARDH (sarcosine dehydrogenase)
- ECHS1 (enoyl-CoA hydratase, short chain 1)
- EIF2B1 (eukaryotic translation initiation factor 2B subunit alpha)
- EPHA4 (EPH receptor A4)
- ERBB4 (erb-b2 receptor tyrosine kinase 4)
- BPTF (bromodomain PHD finger transcription factor)
- FTL (ferritin light chain)
- FUS (FUS DNA/RNA binding protein)
- GABRG2 (gamma-aminobutyric acid type A receptor subunit gamma2)
- B4GALNT1 (beta-1,4-N-acetyl-galactosaminyltransferase 1)
- GLE1 (GLE1 RNA export mediator)
- GNA11 (G protein subunit alpha 11)
- GNAS (GNAS complex locus)
- GRIN2A (glutamate ionotropic receptor NMDA type subunit 2A)
- HLA-DQB1 (major histocompatibility complex, class II, DQ beta 1)
- HLA-DRB1 (major histocompatibility complex, class II, DR beta 1)
- HNRNPA1 (heterogeneous nuclear ribonucleoprotein A1)
- LEPR (leptin receptor)
- NDUFA2 (NADH:ubiquinone oxidoreductase subunit A2)
- COXFA4 (cytochrome c oxidase associated subunit FA4)
- NDUFA9 (NADH:ubiquinone oxidoreductase subunit A9)
- NDUFA10 (NADH:ubiquinone oxidoreductase subunit A10)
- NDUFS1 (NADH:ubiquinone oxidoreductase core subunit S1)
- NDUFS2 (NADH:ubiquinone oxidoreductase core subunit S2)
- NDUFS3 (NADH:ubiquinone oxidoreductase core subunit S3)
- NDUFV1 (NADH:ubiquinone oxidoreductase core subunit V1)
- NDUFS4 (NADH:ubiquinone oxidoreductase subunit S4)
- NDUFS8 (NADH:ubiquinone oxidoreductase core subunit S8)
- NDUFV2 (NADH:ubiquinone oxidoreductase core subunit V2)
- NEFH (neurofilament heavy chain)
- NEK1 (NIMA related kinase 1)
- NF2 (NF2, moesin-ezrin-radixin like (MERLIN) tumor suppressor)
- NTRK1 (neurotrophic receptor tyrosine kinase 1)
- PDCD1 (programmed cell death 1)
- PDGFB (platelet derived growth factor subunit B)
- PDHA1 (pyruvate dehydrogenase E1 subunit alpha 1)
- PFN1 (profilin 1)
- PGK1 (phosphoglycerate kinase 1)
- POLG (DNA polymerase gamma, catalytic subunit)
- PON1 (paraoxonase 1)
- PON2 (paraoxonase 2)
- PON3 (paraoxonase 3)
- PRKACA (protein kinase cAMP-activated catalytic subunit alpha)
- PRKAR1A (protein kinase cAMP-dependent type I regulatory subunit alpha)
- PRNP (prion protein (Kanno blood group))
- PRPH (peripherin)
- PSAP (prosaposin)
- PSMD12 (proteasome 26S subunit, non-ATPase 12)
- ATXN2 (ataxin 2)
- SDHA (succinate dehydrogenase complex flavoprotein subunit A)
- SMARCB1 (SWI/SNF related BAF chromatin remodeling complex subunit B1)
- SURF1 (SURF1 cytochrome c oxidase assembly factor)
- TBX1 (T-box transcription factor 1)
- VCP (valosin containing protein)
- EPM2A (EPM2A glucan phosphatase, laforin)
- TAF15 (TATA-box binding protein associated factor 15)
- DGCR6 (DiGeorge syndrome critical region gene 6)
- ESS2 (ess-2 spliceosome associated protein)
- PLA2G6 (phospholipase A2 group VI)
- CUL4B (cullin 4B)
- ELP1 (elongator acetyltransferase complex subunit 1)
- CTSF (cathepsin F)
- SQSTM1 (sequestosome 1)
- EIF2B4 (eukaryotic translation initiation factor 2B subunit delta)
- EIF2B3 (eukaryotic translation initiation factor 2B subunit gamma)
- EIF2B2 (eukaryotic translation initiation factor 2B subunit beta)
- EIF2B5 (eukaryotic translation initiation factor 2B subunit epsilon)
- AIP (AHR interacting HSP90 co-chaperone)
- USP8 (ubiquitin specific peptidase 8)
- VAPB (VAMP associated protein B and C)
- MATR3 (matrin 3)
- FIG4 (FIG4 phosphoinositide 5-phosphatase)
- MED12 (mediator complex subunit 12)
- DGCR2 (DiGeorge syndrome critical region gene 2)
- OPTN (optineurin)
- TUBB3 (tubulin beta 3 class III)
- DEAF1 (DEAF1 transcription factor)
- PPARGC1A (PPARG coactivator 1 alpha)
- UNC13A (unc-13 homolog A)
- SPART (spartin)
- VPS13A (vacuolar protein sorting 13 homolog A)
- TARDBP (TAR DNA binding protein)
- ZFYVE26 (zinc finger FYVE-type containing 26)
- CHMP2B (charged multivesicular body protein 2B)
- SRPX2 (sushi repeat containing protein X-linked 2)
- TBK1 (TANK binding kinase 1)
- UBQLN2 (ubiquilin 2)
- PDE11A (phosphodiesterase 11A)
- NDUFA13 (NADH:ubiquinone oxidoreductase subunit A13)
- TACO1 (translational activator of cytochrome c oxidase I)
- LIPT1 (lipoyltransferase 1)
- SUFU (SUFU negative regulator of hedgehog signaling)
- TREM2 (triggering receptor expressed on myeloid cells 2)
- DGCR8 (DGCR8 microprocessor complex subunit)
- MTPAP (mitochondrial poly(A) polymerase)
- FOXRED1 (FAD dependent oxidoreductase domain containing 1)
- SLC39A4 (solute carrier family 39 member 4)
- GLT8D1 (glycosyltransferase 8 domain containing 1)
- HDAC8 (histone deacetylase 8)
- NDUFA12 (NADH:ubiquinone oxidoreductase subunit A12)
- NDUFAF5 (NADH:ubiquinone oxidoreductase complex assembly factor 5)
- PANK2 (pantothenate kinase 2)
- SLC19A3 (solute carrier family 19 member 3)
- LAS1L (LAS1 like ribosome biogenesis factor)
- C19orf12 (chromosome 19 open reading frame 12)
- NDUFAF2 (NADH:ubiquinone oxidoreductase complex assembly factor 2)
- MTFMT (mitochondrial methionyl-tRNA formyltransferase)
- NDUFAF6 (NADH:ubiquinone oxidoreductase complex assembly factor 6)
- HGSNAT (heparan-alpha-glucosaminide N-acetyltransferase)
- NAGS (N-acetylglutamate synthase)
- RNF168 (ring finger protein 168)
- C9orf72 (C9orf72-SMCR8 complex subunit)
- SLC6A19 (solute carrier family 6 member 19)
- NDUFS7 (NADH:ubiquinone oxidoreductase core subunit S7)
- NHLRC1 (NHL repeat containing E3 ubiquitin protein ligase 1)
- CHCHD10 (coiled-coil-helix-coiled-coil-helix domain containing 10)
- PET100 (PET100 cytochrome c oxidase chaperone)

Score below 0.1, mostly text-mined (39):
SLC6A4, BDNF, ADRA1A, ADRA2B, AMH, BMAL1, BRS3, CSTB, DSC3, EDNRA, EEF1A2, FLT4, GPR42, GSK3B, IGFALS, IL6, LEP, LRP2, MAOA, NCAM1, NPY, NPPA, PPARA, PREP, SGCA,
SSTR4, VIM, ST8SIA2, PKD2L1, LPAR2, LGI1, MBNL2, CXCR6, MCF2L, ACKR3, NANOG, TRIM56, TPH2, HEY
